# inner cell mass cell proliferation

Organism: Canis lupus familiaris
Source: Gene Ontology annotations
Aspect: biological process
Evidence codes: IEA electronic annotation

The proliferation of cells in the inner cell mass.

Genes annotated directly (1):
- ZPR1 (ZPR1 zinc finger): involved in, IEA

Identifier: GO:0001833
Parent terms: is a cell population proliferation; part of blastocyst growth
